# V4R.p

Organism: Caenorhabditis elegans
Source: WormBase anatomy annotations

post-embryonic cell of pedigree V4R.p

Genes expressed here (3):
- pop-1 (Protein pop-1): WBPaper00004579
- mcm-4 (DNA replication licensing factor mcm-4): WBPaper00037904
- elt-1 (GATA-type domain-containing protein;Transcription factor elt-1): WBPaper00053295

Identifier: WBbt:0007439
Parent terms: is a post-embryonic cell
